autosomal dominant limb-girdle muscular dystrophy type 3
Drosophila melanogaster, Alliance of Genome Resources disease annotations

An autosomal dominant limb-girdle muscular dystrophy that has material basis in heterozygous mutation in the HNRNPDL gene on chromosome 4q21.

Identifier: DOID:0110306
Synonyms: autosomal dominant limb-girdle muscular dystrophy type 1G; LGMD1G; muscular dystrophy limb-girdle type 1G
Parent terms: is a autosomal dominant limb-girdle muscular dystrophy
Evidence codes: IEA electronic annotation

Associated genes (3):
- msi (musashi): implicated via orthology, IEA based on HRP1 (Sce)
- Rbp6 (RNA-binding protein 6): implicated via orthology, IEA based on HRP1 (Sce)
- sqd (squid): implicated via orthology, IEA based on HNRNPDL (Hsa), HRP1 (Sce)
